Retinol
Homo sapiens, Enrichr library MAGMA Drugs and Diseases

Set type: genes mapped to variants associated with a trait
Resource: https://github.com/nybell/drugsets/tree/main/DATA/GENESETS

Genes (31):
LRAT AR ALDH1A1 RDH14 RDH5 NR2C2 RETSAT RDH11 RDH13 RLBP1 RBP3 TG LDLR ESR1 CXCL8 RARA BAX ALDH1A2 RDH8 RXRA PLAU RBP1 NFE2L2 RXRB DHRS4
ALDH1A3 RHO DHRS3 RDH12 RXRG KCNH2
